Set: PMC6273696 F29
Species: Homo sapiens
Database: Enrichr library PFOCR Pathways 2023
Study: PMC6273696
Set type: genes read from a pathway figure of a published paper
Resource: https://pfocr.wikipathways.org/

Genes (12):
BAD CCND1 CDC37 GDF15 GRB2 ILK MDM2 NANOG PTEN RHEB TSC1 TSC2
